microRNA set: chr5 160474402 160485450
Species: Homo sapiens
Database: miEAA, miRBase Cluster precursor

microRNAs (2):
hsa-mir-146a hsa-mir-3142
